46,XX ovarian dysgenesis-short stature syndrome
Homo sapiens, Orphanet rare diseases and associated genes

A rare genetic disorder with difference of sex development characterized by primary amenorrhea, short stature, delayed bone age, decreased levels of estradiol, elevated levels of follicle-stimulating hormone and luteinizing hormone, absent or underdeveloped uterus and ovaries, delayed development of pubic and axillary hair, and normal 46,XX karyotype.

Identifier: ORPHA:444048
Parent terms: is a 46,XX disorder of gonadal development; is a Rare genetic premature ovarian failure; is a Gonadal dysgenesis of gynecological interest; is a Rare female infertility due to gonadal dysgenesis; is a Rare non-acquired premature ovarian failure

Associated genes (1):
- MCM9 (minichromosome maintenance 9 homologous recombination repair factor): disease-causing germline mutation(s) (loss of function), PMID:25480036
